FENTANYL CITRATE
Homo sapiens, Harmonizome dataset DGIdb Drug Targets 2026

Link: https://dgidb.org/results?searchType=drug&searchTerms=FENTANYL CITRATE
Set type: drug
Association: protein-drug associations by data aggregation and curation
Measurement: association by data aggregation

Genes (30):
- CPPED1 (calcineurin like phosphoesterase domain containing 1)
- PGAP6 (post-GPI attachment to proteins 6)
- LAMB3 (laminin subunit beta 3)
- ASTN2 (astrotactin 2)
- SLC9A9 (solute carrier family 9 member A9)
- SERP2 (stress associated endoplasmic reticulum protein family member 2)
- MYD88 (MYD88 innate immune signal transduction adaptor)
- RHBDF2 (rhomboid 5 homolog 2)
- ARRB2 (arrestin beta 2)
- KCNJ6 (potassium inwardly rectifying channel subfamily J member 6)
- ITGAM (integrin subunit alpha M)
- CALCA (calcitonin related polypeptide alpha)
- ABCC3 (ATP binding cassette subfamily C member 3)
- FCGR3B (Fc gamma receptor IIIb)
- MPO (myeloperoxidase)
- XDH (xanthine dehydrogenase)
- OPRD1 (opioid receptor delta 1)
- UGT1A1 (UDP glucuronosyltransferase family 1 member A1)
- FCGR3A (Fc gamma receptor IIIa)
- IL6 (interleukin 6)
- ABCC1 (ATP binding cassette subfamily C member 1 (ABCC1 blood group))
- OPN4 (opsin 4)
- CXCL8 (C-X-C motif chemokine ligand 8)
- OPRM1 (opioid receptor mu 1)
- DRD1 (dopamine receptor D1)
- CYP2D6 (cytochrome P450 family 2 subfamily D member 6 (gene/pseudogene))
- OPRK1 (opioid receptor kappa 1)
- CYP2C19 (cytochrome P450 family 2 subfamily C member 19)
- CYP3A4 (cytochrome P450 family 3 subfamily A member 4)
- AR (androgen receptor)
